microRNA set: motor behavior (GO:0061744)
Species: Homo sapiens
Database: miEAA, GO Annotations indirect mature

microRNAs (112):
hsa-miR-1-5p, hsa-miR-101-3p, hsa-miR-106a-5p, hsa-miR-106b-5p, hsa-miR-1234-3p, hsa-miR-125a-3p, hsa-miR-128-3p, hsa-miR-1296-5p, hsa-miR-1298-5p, hsa-miR-1305, hsa-miR-130a-3p, hsa-miR-130b-3p, hsa-miR-137-3p, hsa-miR-148b-3p, hsa-miR-150-5p, hsa-miR-154-3p, hsa-miR-15a-5p, hsa-miR-15b-5p, hsa-miR-16-2-3p, hsa-miR-16-5p, hsa-miR-17-3p, hsa-miR-17-5p, hsa-miR-186-3p, hsa-miR-18a-3p, hsa-miR-1913,
hsa-miR-195-3p, hsa-miR-195-5p, hsa-miR-19a-3p, hsa-miR-19b-3p, hsa-miR-20a-5p, hsa-miR-20b-5p, hsa-miR-25-3p, hsa-miR-26a-5p, hsa-miR-26b-5p, hsa-miR-297, hsa-miR-299-3p, hsa-miR-29b-3p, hsa-miR-301a-3p, hsa-miR-301b-3p, hsa-miR-302a-3p, hsa-miR-302b-3p, hsa-miR-302c-3p, hsa-miR-302d-3p, hsa-miR-302e, hsa-miR-30a-5p, hsa-miR-30e-5p, hsa-miR-3149, hsa-miR-3190-3p, hsa-miR-324-3p, hsa-miR-335-5p,
hsa-miR-33a-5p, hsa-miR-361-5p, hsa-miR-3613-5p, hsa-miR-3666, hsa-miR-3690, hsa-miR-372-3p, hsa-miR-373-3p, hsa-miR-3934-5p, hsa-miR-424-5p, hsa-miR-4252, hsa-miR-4295, hsa-miR-4491, hsa-miR-449b-3p, hsa-miR-451b, hsa-miR-454-3p, hsa-miR-4638-3p, hsa-miR-4657, hsa-miR-4691-3p, hsa-miR-4698, hsa-miR-4707-3p, hsa-miR-4731-5p, hsa-miR-4781-3p, hsa-miR-4793-3p, hsa-miR-487a-3p, hsa-miR-497-5p,
hsa-miR-508-5p, hsa-miR-5089-5p, hsa-miR-512-3p, hsa-miR-5186, hsa-miR-519a-3p, hsa-miR-519b-3p, hsa-miR-519c-3p, hsa-miR-519d-3p, hsa-miR-520a-3p, hsa-miR-520b-3p, hsa-miR-520c-3p, hsa-miR-520d-3p, hsa-miR-520d-5p, hsa-miR-520e-3p, hsa-miR-520g-3p, hsa-miR-520h, hsa-miR-524-5p, hsa-miR-526b-3p, hsa-miR-548e-5p, hsa-miR-5589-5p, hsa-miR-561-3p, hsa-miR-567, hsa-miR-582-5p, hsa-miR-607, hsa-miR-619-5p,
hsa-miR-6506-5p, hsa-miR-652-3p, hsa-miR-675-3p, hsa-miR-6778-3p, hsa-miR-6833-5p, hsa-miR-6838-5p, hsa-miR-7107-5p, hsa-miR-764, hsa-miR-7703, hsa-miR-8063, hsa-miR-9-5p, hsa-miR-93-5p
